Lung V2 (HLCA)-ann Level 5-Goblet (Subsegmental)
Homo sapiens, Enrichr library Azimuth 2023

Set type: marker genes of a cell type
Resource: https://azimuth.hubmapconsortium.org/

Genes (9):
BPIFB1, C3, CP, MSMB, MUC5B, PIGR, SCGB1A1, TFF3, TSPAN8
